Organism: Homo sapiens
Source: Harmonizome dataset DisGeNET Gene-Disease Associations
Set type: disease
Association: gene-disease associations curated from genetic association studies
Measurement: genetic association by data aggregation from genome-wide association and other genetic association studies

Genes (61):
- ACVRL1 (activin A receptor like type 1)
- AKT1 (AKT serine/threonine kinase 1)
- AURKA (aurora kinase A)
- BAP1 (BRCA1 associated deubiquitinase 1)
- BCAT1 (branched chain amino acid transaminase 1)
- BRAF (B-Raf proto-oncogene, serine/threonine kinase)
- BUB1B (BUB1 mitotic checkpoint serine/threonine kinase B)
- CCN5 (cellular communication network factor 5)
- CCND1 (cyclin D1)
- CD44 (CD44 molecule (IN blood group))
- CDK4 (cyclin dependent kinase 4)
- CHD4 (chromodomain helicase DNA binding protein 4)
- CHSY1 (chondroitin sulfate synthase 1)
- COIL (coilin)
- CRABP2 (cellular retinoic acid binding protein 2)
- CTAG1A (cancer/testis antigen 1A)
- CTAG1B (cancer/testis antigen 1B)
- CTNNB1 (catenin beta 1)
- DDIT3 (DNA damage inducible transcript 3)
- EFNA3 (ephrin A3)
- EGFR (epidermal growth factor receptor)
- EPHB2 (EPH receptor B2)
- ERBB4 (erb-b2 receptor tyrosine kinase 4)
- EWSR1 (EWS RNA binding protein 1)
- EYA4 (EYA transcriptional coactivator and phosphatase 4)
- EZH2 (enhancer of zeste 2 polycomb repressive complex 2 subunit)
- FN1 (fibronectin 1)
- FOXM1 (forkhead box M1)
- HGF (hepatocyte growth factor)
- HIF1A (hypoxia inducible factor 1 subunit alpha)
- HMGA2 (high mobility group AT-hook 2)
- IGF1R (insulin like growth factor 1 receptor)
- IL1R1 (interleukin 1 receptor type 1)
- KPNB1 (karyopherin subunit beta 1)
- MAPK1 (mitogen-activated protein kinase 1)
- MDK (midkine)
- MDM2 (MDM2 proto-oncogene)
- MET (MET proto-oncogene, receptor tyrosine kinase)
- MTOR (mechanistic target of rapamycin kinase)
- MUC4 (mucin 4, cell surface associated)
- MYCN (MYCN proto-oncogene, bHLH transcription factor)
- NF1 (neurofibromin 1)
- NRG1 (neuregulin 1)
- PAX3 (paired box 3)
- PAX8 (paired box 8)
- PDGFRA (platelet derived growth factor receptor alpha)
- PF4 (platelet factor 4)
- S100A1 (S100 calcium binding protein A1)
- S100B (S100 calcium binding protein B)
- SLPI (secretory leukocyte peptidase inhibitor)
- SMUG1 (single-strand-selective monofunctional uracil-DNA glycosylase 1)
- SOX10 (SRY-box transcription factor 10)
- SOX9 (SRY-box transcription factor 9)
- SPP1 (secreted phosphoprotein 1)
- SS18 (SS18 subunit of BAF chromatin remodeling complex)
- SYT1 (synaptotagmin 1)
- TLE1 (TLE family member 1, transcriptional corepressor)
- TP53 (tumor protein p53)
- TYK2 (tyrosine kinase 2)
- VEZF1 (vascular endothelial zinc finger 1)
- WDR48 (WD repeat domain 48)

Gene list: Adult Malignant Peripheral Nerve Sheath Tumor
Link: https://www.disgenet.org/browser/0/1/0/C0278622
